# CAMK2A human kinase ARCHS4 coexpression

Organism: Homo sapiens
Source: Enrichr library ARCHS4 Kinases Coexp
Set type: genes whose expression correlates most with the named gene across public RNA-seq samples
Resource: http://amp.pharm.mssm.edu/archs4

Genes (299):
ABCA2, ABR, AC255361.1, ADAM11, ADAM22, ADCY1, ADGRB2, ADGRL1, ADORA1, AGAP2, AIFM3, AJAP1, AK5, ANKRD24, APBA1, APBB1, APLP1, ARHGDIG, ARHGEF25, ARHGEF4, ARNT2, ASPNAT, ATP1A2, ATP1A3, ATP1B2,
ATP2B2, ATP2B3, ATP9A, ATRNL1, B3GAT1, B4GAT1, BCL2L2, BRSK1, BRSK2, BSN, C1QL3, CA11, CABP1, CACNG3, CADM2, CADM3, CALM1, CALM3, CALY, CAMK2B, CAMK2N1, CAMKK1, CAMKK2, CAMTA2, CASKIN1,
CCK, CDH22, CDK5R2, CEND1, CHD5, CHN1, CHRM1, CHST1, CLCN4, CLIP3, CLSTN1, CLSTN3, CNTNAP1, CPLX1, CPLX2, CPNE6, CRTC1, CTNND2, CTXN3, DDN, DGKZ, DIRAS1, DIRAS2, DLG2, DLG4,
DLGAP1, DLGAP3, DNAJB2, DNAJC6, DNM1, DNM3, DOCK3, DRP2, ENC1, ENO2, EPB41L1, EPHB6, EXTL1, FAIM2, FAM131B, FAM163B, FBXO2, FBXO41, FRMPD4, GABARAPL1, GABBR1, GABBR2, GABRA1, GABRD, GALNT17,
GAS7, GDI1, GNAO1, GPR162, GPRC5B, GRIN1, GRIN2A, GRIN2C, GRM5, HAPLN4, HCN2, HPCA, HPCAL4, HRH3, HSPA12A, HTR5A, IDS, IGSF8, IQSEC2, IQSEC3, ITPKA, JPH3, JPH4, KCNA1, KCNA2,
KCNC1, KCNC2, KCNH1, KCNH3, KCNJ4, KCNJ9, KCNQ2, KCNS1, KCNS2, KCNT1, KIAA0513, KIAA1549L, KIF1A, KIF3C, KIFC2, KLC2, KNDC1, LGI3, LMTK1, LMTK3, LONRF2, LRTM2, LYNX1, MAG, MAP1A,
MAP3K10, MAPK8IP1, MAPK8IP2, MAPK8IP3, MAPRE3, MAPT, MBP, MCF2L, MGAT5B, MPPED1, MT3, MTURN, NAP1L2, NAPB, NCDN, NCS1, NDRG2, NDRG4, NGB, NGEF, NPTX1, NPTXR, NRGN, NRXN2, NXPH3,
NYAP1, OLFM1, OPCML, OTUD7A, PACSIN1, PALM, PAQR6, PCDHGC5, PDE2A, PDXP, PDZD4, PEX5L, PGBD5, PHF24, PHYHIP, PI4KA, PIP5K1C, PITPNM3, PKD1, PLEKHB1, PNMA2, PNMA3, PNMA8B, PPFIA3, PPFIA4,
PPP2R2C, PPP3R1, PREPL, PRKAR1B, PRKCE, PRKCG, PRKCZ, PRRT1, PRRT2, PSD, PSD3, PTGDS, RAB11FIP4, RAB3A, RAB6B, RAP1GAP, RAPGEF4, RAPGEF5, RASGRF1, RBFOX1, RCAN2, RIMS3, RIMS4, RP5-1187M17.10, RPH3A,
RTN3, RUNDC3A, SCAMP5, SCN1B, SCN2A, SCN2B, SCN3B, SCN8A, SEPTIN3, SEPTIN4, SEPTIN5, SEPTIN8, SERPINI1, SH3GL2, SHANK1, SHC3, SLC12A5, SLC17A7, SLC1A2, SLC22A17, SLC25A23, SLC6A17, SLC6A7, SLC8A2, SMIM10L2A,
SMIM10L2B, SMIM43, SNAP25, SNAP91, SNCB, SNPH, SOHLH1, SPARCL1, SPRYD3, SPTAN1, SPTBN4, SRCIN1, STMN3, STX1A, STX1B, STXBP1, SULT4A1, SV2A, SV2B, SYN1, SYN2, SYNGR1, SYNGR3, SYP, SYT1,
SYT11, SYT7, TCEAL6, TEF, THRA, TMEM130, TMEM151A, TMEM151B, TMEM59L, TMOD2, TOLLIP, TOM1L2, TPPP, TSPAN7, TTBK1, TUBB4A, UNC13A, UNC5A, VAMP2, VSNL1, VXN, YWHAG, YWHAH, ZNF365
